Transcription factor: ZNF721 (zinc finger protein 721)
Species: Homo sapiens
Database: ChEA3 tissue library, endocrine glands
Content: genes co-expressed with the factor in samples of this tissue

Co-expressed genes (300):
TET2, FNTA, SCAF8, NIPBL, ZNF782, SMG1P5, KANSL1, ZSCAN30, KMT2A, ALMS1, ZMYM4, SMG1P1, SMG1P3, SMG1, TOGARAM1, KMT2C, ZNF644, KIAA1328, RPAP2, AC008072.1, TUT4, CCDC122, CFAP69, ERVW-1, ZNF407,
CENPC, ACSM2A, UBN2, ZNF586, SON, AP000769.1, FSIP2, PCF11, SLC68A2P, FHIP1A, LCLAT1, MLH3, VPS13B, ASH1L, FNDC3A, POTEC, AC073052.1, TULP4, MDN1, FAM228B, KDM6A, CNTRL, DOP1A, REL, MIPOL1,
ATP8A2P2, DENND4C, ZNF736, SETX, NOPCHAP1, DNAH14, BAZ2B, FRK, OMG, RP11-1264N5.1, RGPD8, ATP9B, ZNF91, INO80, TNKS, CHD2, PCM1, PIK3R4, ZNF609, ERCC6, BIRC6, TSGA10, CHD9, ZNF649, ZNF471,
SMAD2, FAM241A, B4GALNT2, PPP6R3, SLC2A3P2, NOTCH2NLA, KDM4C, CEP350, ZNF460, HTR1DP1, RP11-274B21.1, ZNF808, TMPPE, PEAK1, ANKRD17, BLOC1S6, DDHD1, CDK12, RBM33, SLC22A25, ATF7IP, ASTN2, UBE3A, MON2, NBPF9,
EPC1, RIF1, INO80D, RANBP2, ZNF354B, ADAM20, NUP160, ZNF292, KPNA5, INTU, RP11-455G16.1, WDR33, MIB1, BRWD3, BPTF, USP32, REST, FER, PLCG2, DMXL1, ZNF772, FBXW7, RALGAPA1, APOL4, ANKRD36B,
CPLANE1, AC002400.1, NF1, WDR7, KIAA0825, IQUB, RP11-164H5.1, SEC23IP, RC3H1, RASEF, AF131215.1, UTRN, FBXO15, AC009060.1, MOSPD2, MED13, TRRAP, HTN1, TFPI, ALPK1, KLHL11, NFAT5, RP11-767N6.2, RAPGEF6, ZNF84,
RABGAP1, AVL9, RP11-106E7.1, RP11-124L9.2, AP002962.1, STK33, USP37, SHPRH, HYDIN, BDP1, AC024560.3, HECTD4, ULK4, RNF169, RABGAP1L, ODF2L, CAPN7, PMS2P3, ITSN2, AL136097.1, JMJD1C, MDM4, ANKRD20A19P, N4BP2, DNAH6,
RELL1, NEDD4, TP53BP1, USP34, SPTLC3, EP300, ZNF417, CCDC7, POLR3DP1, FCRL5, DOCK1, DYNAP, GJA1P1, UHRF2, ZNF37A, AC005042.2, NKTR, ZNF682, RP11-317B17.4, RP11-9J18.1, PBRM1, ZNF484, CCDC169, SLC25A39P1, TMEM45A,
DDX6, VPS13D, TIGD1, SYNE2, DIS3, SFT2D2, TEX35, USP45, ZNF507, RPL17P17, ZBED6, VWDE, OTULIN, SMCHD1, BCLAF1, BRAF, DIDO1, AKR1B15, MYSM1, MLLT10, ADAM32, RP11-665C16.1, DYNC1H1, ARHGAP5, ERBIN,
ARL17B, MKRN5P, CCDC144A, ZNF148, NBPF19, ANKRD36C, MYO9A, ARMCX5, ATXN1, HERC1, GREB1L, GOLGA4, LCN15, CEP192, RIMBP3, REV3L, PRELID1P3, RGPD5, GPBP1L1, HECTD1, ARID1B, ELF2, ZNF480, PKN2, N4BP2L2,
RP11-47I22.4, DOCK11, CYP51A1P3, ATAD2B, SCART1, AL356053.1, RP5-1021I20.4, CTD-2553L13.7, AC092881.1, TRPS1, CDK13, UGGT2, RBM15, NR2C2, RAB3GAP2, ZNF678, CEP295, ZNF655, ANKHD1, MAP3K4, CFLAR, DDX18P5, CHD8, ZNF136, MARK2P8,
HTRA4, ZNF814, RRP8, RELCH, PDS5B, RP11-1070B7.3, PRTG, CHMP4BP1, AC104058.1, TCF20, GON4L, PPP1R15B, CA1, SPRING1, RUFY3, SACK1A, SPAG9, DYRK1A, EFCAB6, RP5-1041C10.3, WDFY3, WTIP, AC004980.7, ZZZ3, FAT4
